Organism: Homo sapiens
Source: ChEA3 tissue library, endocrine glands
Content: genes co-expressed with the factor in samples of this tissue

Co-expressed genes (300):
LRRC8E, ZNF670, ZBTB6, TMPRSS15, RBM27, SRFBP1, CCNT1, PTBP3, POLR3D, URB2, ZNF695, RP11-30L15.4, ENTPD7, HEATR1, NEMP1, IQCJ-SCHIP1, KPNA4, PLEKHF2, CLIC4, FEM1C, RP11-529H22.1, MAPK6, COX6A1P2, GAS2L3, HNRNPA1P49,
RP11-529K1.3, NUFIP2, RBM12, HMGB1P14, RBM15, CBX5P1, CHD1, ZNF322P1, CBL, GEM, ZNF35, LCORL, RP11-575G13.2, TMED7-TICAM2, ADNP2, RLF, RP11-156P1.2, TATDN1P1, CDC25C, CELF1, SRP72P2, RP11-393I2.2, RP11-544O24.2, NOC3L, ZSCAN20,
ETF1, MED1, B3GNT5, QSOX2, TAF4B, GPR176, HS3ST3A1, RP11-18B3.2, CKS1BP3, ELL, OSBPL8, KCTD4, TEX10, TXLNG, SLC3A2, GAD2, FTH1P15, RAD18, SNAPC1, TNFSF9, RP11-392O18.2, C4orf46, MAPK6P3, TOR1B, FERP1,
EIF5A2, ZBTB34, CLDND1, BLZF1, SET, MOB1A, UBA6, SH2D5, DNA2, HRH1, ZNF473, GNG12, AL590235.1, MTND5P26, RP11-123N4.4, RP11-397P13.6, MYSM1, HNRNPA1P68, NUP153, RP4-814D15.1, FOXN2, ZBTB11, LRP12, CDCA4, ZNF800,
FGF2, ZSWIM6, AGFG1, M6PR, MAFG, PAICSP1, NFIL3, MID1, OCLM, SPRTN, NUP58, SEC61A2, PTAR1, TRPC4, RASAL2, SENP1, PVR, AC009022.1, PRNP, KYAT1, ELK1, PAQR3, RLIM, RBM48P1, AC093616.4,
ARL5B, DYRK3, ABCE1, MMP16, UTP20, ZNF207, SHOX2, SLC35F2, HIF1A, KIRREL1, AC092641.2, CTD-2540L5.9, PPP1R15B, DNTTIP2, GCNT7, LY96, RELT, ZNF878, RP11-212D19.4, ZNF654, GNA13, MPP3, GLIPR1, HEXB, ADORA2B,
MFAP3, RALGAPA1P1, HNRNPK, SEMA3C, ATAD2, RP11-767N6.2, UBE2W, VMA21, HASPIN, ADAM17, MEX3B, E2F3, FBXO28, WDR36, BDNF, PI4K2A, ULBP2, LTN1, DIAPH3, MTND4P32, RP3-468K18.6, ANKRD50, DLX2, SIRT1, SQSTM1,
MARK2P8, MAK16, YBX1, RP11-201O14.1, GNL2, SLC16A1, DDX21, LIN54, MAGEA3, ATG12, SCYL2, ARL8B, AGPAT4, RAB3B, ANKRD33B, UBE2S, CTD-2410N18.5, BAG4, ALKBH1, ADAM21, ZNF143, RPRD1B, RP11-463D19.2, UHMK1, SLC35A2,
PMAIP1, FANCB, CDKN2A, SUMO4, PPP2R2A, UBR4, TAF5, FRMD6, ZNF805, CDK5R1, AP004290.1, TICRR, RP11-235P11.1, ATP6V1B2, NAP1L4P1, VPS18, RCOR1, AL365181.1, CWC22, CTBP2P8, CTB-75G16.1, TOPORS, AK4, NRAS, CDK2,
KCTD5, TUT7, FOXD1, TMEM38B, RAB8B, RFK, RP11-635N19.2, USP36, SLC7A5P1, TAF9, RB1CC1, CLTC, AC011290.5, EIF3FP1, SLC7A5P2, FIGN, RNF175, DOHH, LIN7C, LRRC37A15P, SCML1, SMCR8, PLAGL2, DMRTA1, RNF114,
LA16C-60H5.7, CCDC18, MAD2L2, RP11-536L3.4, TRMT61A, RPS26P6, H2BP1, PPRC1, ZSWIM4, RPL41P2, DNAJC25-GNG10, SPTLC1P1, RP11-59K5.1, ADAM20, TTI1, C8orf88, MCTP1, SLC4A7, RPSAP52, RP11-45M22.4, NXT1, FASTKD5, TCF24, COQ10BP2, PLEKHA8,
PLD6, RP11-737O24.3, AC007919.18, VPS26C, UBQLN1, KLHL11, PLK4, AC002075.3, MTND4P15, NOC2L, PPP1R15A, PIP5K1A, CUL2, MEX3C, H2BC12L, TLCD3A, MXD1, LRTM3, CEP295NL, YARS1, EMC1, NPM1P26, DTL, DDX20, RAD17P2

Transcription factor: ZNF281 (zinc finger protein 281)
